Organism: Homo sapiens
Source: Human Phenotype Ontology gene annotations

Genes with this phenotype in their diseases (1):
- STAT3 (signal transducer and activator of transcription 3): hyper-IgE recurrent infection syndrome 1, autosomal dominant (OMIM:147060, 1/23)

Phenotype: Esophageal furrows
Longitudinal grooves in the surface of the esophagus arranged in a longitudinal fashion (from top to bottom of the esophagus).
Identifier: HP:0031858
Parent terms: is a Abnormal esophagus morphology
